Organism: Danio rerio
Source: FishEnrichr library GO Biological Process GeneRIF
Set type: genes linked to the term through PubMed papers that mention both

Genes (10):
192346, brd2a, gbx1, gbx2, grhl2b, myo1b, ogg1, ptpro, znf143b, znf219

Gene list: midbrain-hindbrain boundary structural organization (GO:0021552)
